Organism: Homo sapiens
Source: Harmonizome dataset COMPARTMENTS Text-mining Protein Localization Evidence Scores
Set type: cellular component
Association: protein-cellular component associations from automated text-mining of biomedical literature
Measurement: association by text-mining

Genes (98):
AKAP13, HAS1, MYO1G, KRT38, SNAP91, AP2M1, AP1M2, HLA-A, AP2B1, KRT36, DNAJC6, UGT2B17, STON2, SUPT20H, KRT37, ATP6AP1, ARHGAP45, A2M, HIP1, NAV2, GAK, EPN1, TF, DHX9, AAK1,
EPS15, AMPH, TFAP2A, ABCB11, HLA-C, LDLRAP1, DHX36, SLC9B2, TFRC, CERS2, NECAP1, SYNJ1, CD4, TXNDC17, LY9, DDX56, ERVW-1, PDCD6IP, TGOLN2, SPAM1, GLB1, PRB3, TSPAN7, UTY, DAB2,
RD3, PDGFB, SLC6A4, HPCA, ADRB2, HYAL1, SLC2A8, SOS1, DDX1, PIP5K1C, SLC2A12, NTSR1, CDK20, PIP4K2A, DVL2, CD207, PCLO, NEUROG1, RTN1, ST8SIA2, TFIP11, HSPA8, FURIN, C19orf48P, ALB,
GLA, DRD3, DRD4, CYP1A2, ARF5, ARF4, GP2, NT5C1A, KCNJ4, PICALM, NTS, IL4R, CD19, CD80, ARRB1, HIP1R, PER3, ARF6, SH2D1A, PCSK6, MSMB, HCFC1, AMPD2

Gene list: clathrin coat of coated pit
The coat found on coated pits and the coated vesicles derived from coated pits; comprises clathrin and the AP-2 adaptor complex. (Gene Ontology, GO_0030132)
